Organism: Homo sapiens
Source: GTRD 20.06 (part 3 of 3)
Method: at least one ChIP-seq meta-cluster of the factor in the promoter, -1000 to +100 bp from the transcription start site

Bound genes, continued:
KIF16B, ENSG00000279601, ENSG00000224311, THAP2, EFNA4-EFNA3, PATL1-DT, ZDHHC24, PCYOX1, ZBED4, ERMP1, IRGQ, TIGD6, TACO1, SRPK1, FAM131B-AS2, TICAM1, AC092944.1, DMTF1-AS1, RNVU1-6, MIDEAS-AS1, PIPOX, MAP3K1, FAM13A, XRCC5, ITPRID2,
PHF12, MEIS3, ENSG00000226803, ENSG00000239523, RBM39, CROCCP2, TRAM2, CHD9NB, ORC5, METAP1, ARL4C, ABHD12, BZW2, TFPT, WAPL-DT, ENSG00000268364, ADGRE2, ADAM9, ZDHHC18, ATRAID, LRRCC1, AC120498.9, SLC30A6-DT, ENSG00000271880, CLCN4,
CFAP52, ACAD10, LSM7, HELB, SDE2, CASP3, ITSN1, MAEA, ENSG00000273472, TOB1, GATC, HACL2, HINT1, ENSG00000237978, CAB39L, FZD6, LINC00910, FAM204A, CRAMP1, ZNF664, ZP3, PRCP, C1QL4, LMX1B-DT, ZCCHC8,
LUC7L3, RSAD1, DNMBP, NEIL2, SLC4A3, SNU13, MCEE, EXD3, KIF13B, ENSG00000279641, PCBP4, HIF1AN, CASTOR3P, TEX10, CKS2, THRAP3, AC053503.5, GAB1, ENSG00000255568, MANEA-DT, VCL, LCDR, ZNF181, PNP, UBE2J2,
TRIM52, MGRN1, FN3K, MED16, HDGF, ENSG00000263809, CCDC22, VPS29, TIAM1, TMEM14B, PPP2R1A, LINC01089, LRRC46, IRAK1BP1, SRSF6, AC010997.5, KDELR2, INTS3, PRR5, EPC1, DYNC1LI2-DT, GOLGA2, CMBL, PTER, TTC41P,
DDIT4L, LOC124903629, CENPS-CORT, FAM229B, MTUS1-DT, TTI2, DR1, FSTL3, DEPDC5, ZNF446, FKBP4, MYG1, CCDC112, AC008734.2, CRYZL1, TDRKH-AS1, CRYZ, CRADD, LIN54, TMEM184C, SYNGR2, GOLGA8A, NSUN5, TUT7, ELF2,
IDH1, FLYWCH2, SDHB, DCUN1D4, PHF23, TNS2-AS1, LOC124904048, LINC01431, GRB2, TUBB2A, CLCF1, BRD8, CCNC, MTA1, AC137834.2, NAPA, MIEF1, TTC23L, ZNF221, LOC124900339, NSUN6, NDUFB2-AS1, AC130343.2, TMEM230, STK35,
TOMM40, CEBPA-DT, AC055811.3, FAM117A, ENSG00000257252, DIPK2A, PSMD13, TAF4B, DHX29, HEBP2, CYLD, PRR4, GRID1, EEF1G, ENSG00000257512, RAI14, TENT4A, INPP4A, UAP1L1, SCARB2, RPL21, GALNT1, ENSG00000256646, CCNE1, TRMT2A,
VMA12, BPTF, TSC22D1, RHBG, ATP6V0A2, RPL23, CCM2L, CISD2, OTUD3, ZNF496, RTL8C, DMAC2L, METTL14-DT, MIR3912, CLN8, PEX10, SH3GL1, RGMB-AS1, APP, SCRT1, KPTN, SMYD3, CLTB, EMSY-DT, AL160313.1,
RAB27B, ENSG00000273433, SHARPIN, EPS8L1, CPE, VSIR, DNAJC11, HMBOX1, CYP46A1, IRF5, GRID2IP, MRPS21, TUBA4A, ADAT2, ENSG00000254791, ITPK1, GPRC5A, LPAR3, AC022113.1, ZNF513, ZNF37A, LAMB3, ENSG00000259467, NUMA1, IFNGR2,
MRPL20-AS1, TAF1D, GTF3C5, ZNF428, MAP4K4, GYS1, STAG3L5P, LINC01260, SRSF3, PCBP2, PAWR, VPS25, ATR, GCA, MIER2, COG1, RAB11FIP4, UGP2, APLP2, SAAL1, ENSG00000255254, ZNF784, PIM2, OTUD6B-AS1, CENPH,
ENSG00000260657, SF3A1, ZNF614, SCRIB, PRPF40A, UFD1-AS1, ETFA, CARHSP1, GDF15, YTHDC1, KIF20A, IRF1, FAM86HP, CHCHD10, PPM1F, FH, DPAGT1, ESD, AHCYL2, PCSK6-AS1, TUBE1, MTREX, OSR2, EARS2, CENPW,
CD101-AS1, GAPDH, ASS1, PPP1R3F, ATAD3B, PFDN2, AXL, C1QTNF6, AC002456.1, AGO2, AREG, SUPT16H, TTLL13, GNAS, TAS1R1, HERPUD1, USP3-AS1, ZNF443, MAD1L1, SINHCAF, H2AC21, TCIRG1, ALDOC, DPY19L1, DEF6,
DDX46, CRYL1, EFCAB5, CCNL1, TRMT10C, ACAD8, SSBP2, ENSG00000274547, DUT, NSA2, JPT1, NPHP4, ZNF362, MRPL52, GNPTAB, DGCR8, MIR4258, CHSY1, HMG20A, SFPQ, CKMT2-AS1, SPNS1, DGCR2, H2BC17, UFL1,
HSD11B2, CATSPERD, TMEM50B, PLS1, ENSG00000280440, ENSG00000256514, ZNF839, AHSA2P, PIGX, AP000936.1, G2E3, RPS29, DPY30, FLVCR1-DT, TSPAN10, CSNK2A1, ZNF26, PTDSS2, SLF2, GLTC1, RPL36, NDFIP2, AHNAK2, RPL36A-HNRNPH2, ITGB1,
MYL11, DNMT3B, PLOD2, METTL1, POLG, FBXO48, ABCF1, RAD54B, TRIM3, MARCHF2, ENSG00000255432, CDC20-DT, ENSG00000255439, CNOT6, LINC03040, TMEM179B, IER5, PLEKHO2, HLCS-AS1, SMAD5, RPL39, ZBED5-AS1, METTL9, PRAME, USP21,
SYNGR4, METRNL, AC096649.1, EFHD2, ENSG00000271099, FOXRED2, ENSG00000245281, AASDH, TNFRSF19, FANCA, RBM12B-DT, LEMD1, VPS51, CYB5R4, XPO4, DDX47, S100A14, SNRPA, DIAPH1, AP001160.3, MEF2C, GMDS-DT, ENSG00000262879, GATB, RRAS2,
KREMEN2, DSG2, REEP4, TMEM131, LINC01970, TTC14-DT, BSG, KCNIP2-AS1, SHB, KCTD21, ISYNA1, MRPL16, HMGCR, TRIM28, LRRFIP1, C9orf163, SFI1, NRBP2, MTPN, DDX42, KRI1, LOC101929609, ATP5MF, SP1, ARHGAP1,
ENSG00000227946, PRKAB1, ENSG00000214433, AL451085.1, BEND3, SNX1, POLR2H, MAPKAPK5-AS1, AL136309.4, MSMO1, ENSG00000258677, TCF3, ZNF799, OSTC, IGHMBP2, CSTA, CLDN3, ENSG00000264538, LOC124906712, SNRNP25, GPN1, PITRM1, TUBGCP2, TSGA10, CRELD2,
ENSG00000256377, BZW1, DNMT3A, MLF1, PIK3C3, ENSG00000218586, GGCT, CRELD1, XPNPEP1, ENSG00000260475, FAIM, VAC14, CCDC61, ATXN10, XRN1, VCP, JAK1, TMEM14C, ARRDC1, HBE1, RGS10, MCM8, WDSUB1, POLDIP2, MPND,
RANBP6, ACTR3, UBE2N, TNPO2, ARHGEF25, PTPN21, PRR12, GID4, ACOT9, DPP8, STK4, BMAL2, PEX11A, DHRS4-AS1, GLYCTK, MRPS35, MOB3A, KIAA1671, TRIM68, NICOL1, AC135178.4, ZNF2, MIMS1, CPT1C, ENSG00000111780,
PRH1-PRR4, TANK, KANK2, FAM241B, ENSG00000253549, HSPE1, RND2, TJP3, SYNCRIP, CFAP57, PPAT, KIAA1586, ENSG00000283224, COSMOC, ABHD14A, KAZALD1, GSDMD, NIPA1, MYO1B, SPSB3, ACTR8, RNU4ATAC, PABPC4, ATG5, TRIM37,
AGPAT5, RNASET2, MPP3, DRAP1, TIAM1-AS1, ENSG00000258924, S100A16, SPAG7, GBA1, JMJD4, GNAZ, MRPL3, AC142472.1, PRKCE, ENSG00000225806, EIF3L, INTS8, PPP1R12C, MUTYH, ATAD1, HSDL1, ENSG00000245904, ENSG00000226944, RPL37A-DT, AL157904.1,
DDX56, RELB, TNFRSF12A, LOC107985020, WDR37, AC105935.1, NOL12, GEMIN2, MCFD2, MMS19, AC078802.1, ENSG00000267228, ZBTB37, HNRNPUL2-BSCL2, MCRS1, ENSG00000279446, CLTC, AZIN1, C6orf52, AC023509.3, CHP1, ACER3, TRAPPC11, TMEM125, ZNF674-AS1,
CAMKK2, SNHG32, PSMA1, ILF2, RGS2, TSLIG3B, PSME2, VAX2, RFESD, SAXO1, AAGAB, BLOC1S1, RAP1GDS1, TIPIN, IRF2BP2, LARP6, SNHG11, URB1, ZC3H6, TBC1D22A, GALK2, CCNO-DT, XIAP, ENSG00000256500, PPP5D1P,
MAN1A2, LINC03009, RCOR2, ZNF174, LSM6, CSAD, E2F4, GPHRB, AKAP9, TBCCD1, CISH, PBRM1, PFN2, NBPF25P, GTF2I, NSMF, ZNF396, DESI1, MLX, PFDN1, RPL17-C18orf32, MAD2L1BP, ENSG00000266933, FZD3, SLC39A4,
LARP1B, ENSG00000273155, ENSG00000239969, YJU2B, CACFD1, POLR3D, NRM, ARF5, HSPB9, LOC124902769, TATDN2, EEF1A1, RAI1, TRIM26, ENSG00000261071, GSK3B, GTPBP3, CMC4, TDRD3, HNRNPU, AC023790.2, SLC2A9, KCTD5, PRPF6, DDIT3,
CADPS2, THBS3-AS1, MIR762HG, MAN2B2, TIMP1, ARAP2, SULT6B1, PPP1CC, AL138762.1, TCEA2, MARCHF7, RBM12, WDR13, LOC105369147, AC243571.2, TMEM167A, S100A4, HDAC7, PGAM5, RRM2B, CDC7, PPP6R1, REXO2, ENSG00000156273, PEX1,
PEX26, IFT74-AS1, ENSG00000234678, AC134349.1, SNORA24, KLF2-DT, N4BP2L2, SSU72, VWA8-AS1, ENSG00000267001, SLC35E4, RPLP0, IST1, CMC2, SLC25A6, SURF4, SNORA50C, DNAJA3, MAVS, CDK18, PCBD1, C11orf58, FOXN3, NDUFS8, JTB,
HHAT, RET, TNK2, BTBD3, ENSG00000236200, LIG4, SCRN3, RPL19, MIR6892, THAP7-AS1, TMEM161B, C1orf122, ENSG00000270069, CD276, CLDND1-AS1, DRC10, FZD5, FKBP1A, WDR55, TXNDC12, NUP50-DT, AP001267.2, B3GNT4, PUM1, TTC13,
EME1, IVNS1ABP, ZNF56P, USP13, ARFGEF2, SH2B1, USP45, BLCAP, MYH9, MIR4479, VPS45, ARL4D, MICOS10-DT, GAR1-DT, CPNE1, TMEM231, ZNF485, SELENOT, XPO7, SRSF5, AKTIP, ENSG00000235944, H2AC14, ZNF587B, ECT2,
CHMP2B, NEMP2-DT, ENSG00000270982, RPL30, RCOR3, AC090844.2, ENSG00000267416, LINC03100, CFAP298-TCP10L, COG4, SLC50A1, TJAP1, EMC4, THOC1, ST3GAL1, ARAP1, FIS1, CPNE2, TCF12, CRIPT, DPH6-DT, GNL3, STX17, AC019257.2, MACIR,
GLRA1, MKI67, EN2-DT, UACA, ATXN7, ENSG00000242337, SLIRP, FABP5P3, BLTP1, PPHLN1, ASCC1, DDX49, ZNF473, SNHG5, MGAT1, RNGTT, FAM76A, RAD52, LOC105373888, NDUFB5, ZNF621, ZHX1, METTL13, ZBTB1, ENSG00000268061,
ZNF500, RHNO1, ROCK1, SETMAR, RABGAP1, FAM81A, GALNT11, RFX5-AS1, CLCN3, TPRKB, RASA2, AL049780.2, CRY2, CS, FAM217B, FAM107B, POFUT2, CCDC117, ENSG00000279613, EMB, HAGHL, CSGALNACT2-DT, CAV1, MRPS14, DYNC1LI2,
SLC12A2-DT, HDDC3, TNFRSF10A-DT, ZCCHC9, PTGR1, ATP2B1, DOLK, PARP2, KMT5B, ENO4, CDHR3, EPCIP-AS1, CPSF7, TMEM41B, SSR4P1, KLF7, TARBP2, ETFRF1, DDAH2, SLC9A1, ANAPC2, NDRG2, SETD4, C19orf48P, PRKCZ-DT,
ENSG00000233547, CENPU, ZNF827, SIPA1L1, NSD2, B4GALT7, ZWILCH, KDM3A, DDX3X, AKAP12, CKB, SLC39A7, IL13RA1, TRMT112, NOC2L, KIF5A, SGSM2, PAICS, ENSG00000258957, TATDN3, SPACA9, ZFP36L1, TMED7-TICAM2, TRIM11, ABHD2,
PVR, ENSG00000237854, CIT, MAP1S, TIMM23B, CCDC138, C18orf32, NSL1, EEA1, BRD2, NPM3, RPN2, PACSIN2, AC062015.1, COPRS, HNRNPAB, PMS2, CASP8AP2, AKIRIN1, SARNP, FAM131C, KRT8, DBT, ALKBH2, OLA1,
UHRF1, CDC42, AL359397.1, WDR89, MPLKIP, OSBPL3, TOP3B, AC005332.1, NCEH1, SEMA4C, ENSG00000267737, CDK10, STAT5B, WHAMM, H2BC12, TCP11L1, CALR3, ENSG00000245910, COMT, OPA1, PPIEL, RAB10, MAFB, UBFD1, CHAF1B,
LIN9, C9, LINC00847, DBIL5P, POLR2M, NECTIN3, CEBPZ, CIZ1, GRPEL1, CXorf58, B3GALT6, UMPS, ENSG00000281010, BACH2, AGBL3, SEPTIN11, AC009061.1, KDM4D, C17orf113, DEAF1, hsa-mir-423, DUSP19, CLIP1, SAR1B, ZNF12,
MIR200C, LINC02352, FAM168B, JTB-DT, COPE, ZBED8L, BMS1P4-AGAP5, EME2, PSMA7, ENSG00000248101, PCGF5, LOC124902108, CLK1, RF02164, MEF2C-AS1, AZIN2, NKIRAS2, IMPA1, SPATA17, ESPN, HNRNPF, ARRDC1-AS1, UQCRB, AL391069.3, RAB3D,
BTBD7, USP4, EEIG1, SYCE3, SORL1, DLX4, ARID2, ENSG00000236519, MT1X, CD22, YRDC, AC084018.2, BCL2, PRKCZ, CCT6P3, DENR, LOC101929270, AC008764.6, KBTBD4, HEATR1, VEGFA, ZFYVE21, ENSG00000271784, ENSG00000279879, ZNF518A,
RBSN, LRP1B, MRPL40, APBA1, ZBTB7A, TP53I11, GLUD1P2, ZYG11B, AC034102.6, CASP9, CAPN3, SRPK2, TINAGL1, RRBP1, ENSG00000272931, LOC105379109, RRAS, PRAME-AS, E2F5, LCMT1-AS1, SMTNL2, DHFR2, STAT1, EPM2A-DT, ZNF417,
CIMIP6, SMUG1, AC138466.1, ZNHIT3, TAB1, NDUFV3, DYNLL2-DT, IFT22, EML6, LINC02987, DNM2, SHOC2, MIER1, RPS2, CRYBG1, UCHL3, CYP51A1-AS1, DNAJB11, FBXO34-AS1, MAP2K2, PRORSD1P, CEP19, PLAGL1, ENSG00000232912, PARPBP,
RANBP17, ENSG00000242242, CHM, H2BC14, ST20, LYPLA1, HOMEZ, CDK12, ENSG00000257327, BTRC, EXT2, RPUSD1, RASSF5, UBN2, NEDD4L, SNF8, WASF1, C1orf198, PHIP, PIAS1, DNM1L, ENSG00000178882, AL645608.8, AC134772.1, ZBTB26,
EPPK1, BICD2, LITAF, CHEK2, ZBTB24, TSSK6, H2BC15, B3GNT2, TOP2A, UBE2G1, NBEA, NFIA, TMEM175, CCDC82, DDX18, LSR, NFE2L1-DT, NSD1, GLUL, AC110285.6, PIGF, MT1E, TM2D2, MIR3181, TROAP,
HSD17B12, DAP3, STX18, GAK, ANKEF1, RPP30, ERAL1, ATP8A1, PRKAB1-AS1, RBM10, LOC101927687, PSMG2, L3MBTL1, CBX2, BPHL, STEAP2-AS1, USP30, MIR17HG, HAP1, RPL27A, ENSG00000220804, SLC12A2, ENSG00000277524, ENSG00000269476, TMEM161A,
AL138895.1, EBPL, KSR1, SEC24C, MAPK12, PAIP1, GPR137, MAZ, NHERF1, SFXN5, COX5B, CCDC12, GTF2IRD2B, CDC16, PCF11, CHKB-DT, TMEM35B, SLCO4A1, DHRS12, KIAA0753, CIAO3, ELFN1-AS1, CSNK1E, ROGDI, ENSG00000235354,
CBX6, POLD4, AP3S1, ZNF511, ZC3H4, OGFRL1, ALDOA, C22orf46P, PPP1R10, ELP4, SNHG25, SOS1, ENSG00000265818, RALGAPB, CDK2AP1, TMEM191A, ENSG00000178636, GFER, RIPK4, FKRP, KMT2A, AC103952.1, GATAD2A, PDE4DIP, GATD1-DT,
ANKZF1, DENND4C, SELENOM, MZT2B, AC009961.1, PLD2, ZNF627, WASHC2C, DERA, MAGOH, SLC35G1, TUBB4A, IFT70A, AC080013.5, QTRT1, AHCTF1, COA5, HLCS, RPS27, LINC01399, NCOA4, FAM91A1, ETS1, C18orf54, ERCC6L2,
MIR4449, DTWD2, MEX3A, VPS72, ADPGK, VGLL4, DGUOK, AL359711.2, ALCAM, NT5DC3, LAP3, ZNF620, SLC25A42, DIAPH3, SNAP47, USP7, ENSG00000260806, AC011498.1, SRRT, KLHL8, HADH, UNC5B, PPP5C, SMARCC1, AC015802.4,
PRKN, RPS19, GRHPR, C3orf52, RASSF3, PFDN6, RNF19B, LOC124904522, ZNF557, MTFR2, PHYHIP, USP22, ABCC11, SOX2-OT, RANBP10, MBD3, TMEM67, RPL41, ZC3H12A, ORC6, AIMP2, POGLUT2, WDR20, ENSG00000260274, ENSG00000227036,
ZNF774, BAZ1B, RGS16, GGA2, RND3, ARHGEF12, ARHGEF39, XPC, FBXO42, CIRBP, TSNARE1, ENSG00000259251, CDC42EP4, FADS2, TMEM248, CAPN1, CHRNA7, MBOAT2, DZANK1, LAMP1, GET3, NUDT13, SLC41A3-AS1, RARS1, FLNA,
AP2A2, AP3S2, APIP, LAPTM4B, ENSG00000215447, SNHG8, CTBP1, ENSG00000269921, PIAS4, USP1, TRMT5, GAS2, LIMK2, POLK, REXO1, AL157400.5, NCLN, ANXA4, PIGO, TM9SF1, ATP23, ENSG00000232104, MAP4K1, AANAT, SNAI1,
ITGAV, TPCN1, IGF2R, ENSG00000267059, CAMSAP3, ACVR2B, RNF25, ANKRD13D, YBEY, AL445584.2, AMPD3, ETV5, GPATCH11, RYK, RPUSD3, AC008622.2, ENSG00000276991, AC015912.3, NARF, KITLG, H2AC13, AZI2, PPFIA3, ACSF2, AL031665.2,
SPTAN1, TRIB1, MIOS, ZNF524, CLASRP, YAE1-DT, RBAK, RNF139, POLR2L, TPI1, ATG12, CLU, CDC27, WASHC5, GPD1L, PARP3, TEX261, ATP6V1E1, TPPP, FAM3C, CSPG4, TMEM143, FLCN, BRAP, TINCR,
AP5Z1, CTDSPL2, AAR2, ENSG00000225264, ENSG00000262099, NBDY, EGLN3, RPAIN, TMEM30A-DT, CFAP95-DT, UBE2R2, FLJ30679, PNRC1, CFAP95, ZMAT2, ARID5A, AMN1, ENSG00000249494, LIX1L-AS1, POLR3GL, ACTR2, FLT3, PTPN11, ZNF112, MIR4795,
KCTD10, ENSG00000258653, NBN, SLC35F3, THAP9, ZYX, C11orf65, FAM234B, TAF1, ANKRD16, SCYL2, MINDY2-DT, TTC5, MAT2A, DECR2, DLST, SDC4, SYNJ2, SCAF11, PIK3AP1, GANC, ATXN2-AS, RNPEP, B3GALT9, RPS27L,
TMCC1-DT, MET, CSNK1G3, MPZL1, LIPT2, PTGES2, ZSCAN2, AL365295.1, ENSG00000250061, JAZF1, ARSA, ENSG00000185168, KYAT3, TAF6L, GRWD1, ABCB9, OSBPL9, BCL6, PARP12, CCT8, PVT1, API5, ADCK2, LGALS1, ATP9B,
ENSG00000257489, TMSB4X, NEK2-DT, POLR1B, RPL37A, LYPLA2, IGF2BP2, ZNF225-AS1, TMEM256, PRKAA1, MID1IP1, HOOK2, KBTBD11, AK4, CDC25B, SLC25A4, EIF2S3, WDR91, IFT46, SPOCD1, ENSG00000258256, STN1, STON2, QDPR, TET2,
MAHAC, AGPS, GOLGA3, SENP3, SLC26A2, C2orf42, UBA5, MAP3K14, ZZZ3, ZNF3, LOC101929566, UBIAD1, KNL1, P4HA2, FGFR1OP2, PPP2CA, ALG10, CMTM7, PMPCA, KAT14, MIDN, DNAJB9, MTUS1, CPAP, LINC00863,
AC016257.1, MAPKBP1, JUP, ALG6, DYRK1A, EIF3M, TJP1, ITPA, MPP2, CELF5, PRPF40B, ZNF280B, FAABTP, SLC1A5, CWC22, UBL7, TPI1P2, KLHL42, DDB1, NPM1, SNX2, ZNF16, ANKRD39, TRAM1, EFEMP2,
ENSG00000249650, ARHGAP17, DGAT1, CIRSR, ENSG00000145979, LONRF1, ENSG00000267047, SELENOOLP, SOCS7, ESS2, TUBD1, PIGZ, TMEM161B-DT, SOX18, TMED9, TNKS2-DT, ZBTB22, ENSG00000224505, SLC19A2, GNL1, RIGI, PTGR2, ITGB3BP, PEX14, AC079305.1,
TOPBP1, VPS33B-DT, FSAF1, QRICH1, SBF1, YJU2, DENND10, CD70, NSUN3, FOXL1, ZNF236-DT, FANCB, NUCB1-AS1, FERRY3, CDR2-DT, SAXO2, RALA, ADNP2, FAM162A, TRAPPC10, EIF1B, RC3H1-DT, MTPAP, ENTPD1-AS1, HSPBP1,
AP002433.1, GPC2, LINC01098, SPC25, UROS, MMRN2, RPS6, CIAO2B, ATG101, ERV3-1, KBTBD6-DT, ZNF160, CMC1, DHX30, RCOR1, ENSG00000255104, APPL1, GPR143, RAD17, WRNIP1, ELP1, ENSG00000280367, PIK3C2B, TSC22D4, ENSG00000231802,
HNRNPA0, AC002310.2, DCAF6, WDFY1, CDS1, SGTA, CAPZB, DTYMK, EMG1-1, POLR3K, PUM3, ENSG00000279840, ERO1A, USP38-DT, ENSG00000272921, RPL8, POLR2C, AC137590.2, H2AZ2, LINC01703, HSD17B10, HP1BP3, PIP4P2, DISP2, AC040914.1,
ENSG00000242073, TRIM13, SPDL1, AL627171.1, ARHGEF19, GPC4, CLPB, ASB7, TACC3, SLC16A7, KDM4A, GHRHR, CARHSP1-DT, TFB1M, CDH1, CCNB1, AMN1-AS1, CDC50A, RBM43, WAPL, VPS41, NAGPA, HERC3, NSMCE3, NBPF11,
FTSJ1, AC022916.1, ENSG00000247199, VRK3, IRS2, ARHGEF4, HMGA1, PELI2, NR2F1, ZNF547, CAMLG, RAB4A-AS1, SNAPC1, NUCB2, RPS16, USP14, CSNK1D, ST20-MTHFS, CDAN1, CEBPG, LMF2, ENSG00000277830, MINDY2, RDM1P5, AC001226.1,
ENSG00000267751, PAWRP1, ZNF250, ENSG00000258101, MIR31HG, HSPE1-MOB4, SPCS3-AS1, ENSG00000280186, MIR616, RAP2B, VASP, LOC105372295, SF3B2, UAP1, ZMAT5, ENSG00000230530, ENSG00000260778, DNAJC25-GNG10, ZSCAN32, UBE2Q2, RWDD1, MAP2K1, SLC33A1, PPP2CB, CATIP-AS1,
CCNH, ABLIM1, EFTUD2, HRH1, HSF4, MYO15A, KHDC1, RTBDN, WDR45B, RFC2, RBM19, EMX1, ZBTB25, MTHFD2, EEF2, BRF1, AC013565.3, ALKBH8, R3HDM2, EIF3A, RPL23A, ENSG00000283580, ENSG00000283563, LINC02643, EIF5A,
PSME1, SNX24, NSFL1C, CETN2, CTSC, NGRN, RABGEF1, PGRMC2, LINC00886, CCDC18, CD44, KEAP1, AL109976.1, CTNS, LINC00680, ENSG00000273734, TMED5, CWC25, AC005229.4, PSRC1, GPS1, SNORA16A, RPL7L1, TUBA1A, EXOC2,
NDUFS4, TNFAIP2, POM121, PMAIP1, UHMK1, TMEM9, CCNK, NUP85, TIMM22, TJP2, STARD3, ENSG00000274874, TAB3, TRMT44, SLC35A4, RBBP6, PMPCB, RPS10-NUDT3, AC004771.3, MYBL2, ELF1, ECE2, POMT1, SAT1, H3C4,
PIP4K2C, BTG2-DT, NKAIN4, TXNDC17, BANK1, EPN3, COMMD3-BMI1, ASRGL1, PALB2, LDHD, CAMTA2, NMRK1, C12orf76, AL121820.2, NXF1, GGNBP2, HDHD5-AS1, ENSG00000246250, RUMY1, ITM2C, ZFYVE16, KIF9, ZNF830, CEP20, ESAM,
EIF3E, FGD1, DBNDD2, DENND6A, ALDH6A1, TMEM203, PC, FER, MTRFR, MIA3, PNRC2, ERCC4, ZNF618, MIR141, RSL24D1, CBLC, CNGA1, BBOF1, MSMP, NEMP1, KIF20B, DSP-AS1, AC004839.2, AL355001.2, AC133552.5,
MLXIPL, ENSG00000268643, AL354892.1, CSKMT, GADD45A, ASAP3, RPPH1, HSPG2, DGLUCY, TMCC1, MTERF3, C1D, EEF2K, GNPNAT1, LCMT1, SRGAP3, TGFBR1, TANGO6, ZFYVE19, RAD18, MCM3AP-AS1, CCN1, RPS7, MCCC1, NELFA,
CTCF, ZBTB21, DHX36, ANXA11, BUB3, TP53BP2, PRKAG2, PRR13, PCNX4-DT, DPY19L2P3, TAF6, INTS5, PCYT2, R3HDM2-DT, MICB, ENSG00000267282, B4GALT3, GPBP1, APBB2, TAF7, PMS2CL, MRPS30-DT, LINC01833, ENSG00000266969, ZBTB4,
CASP7, IDNK, TSLIG1, PRSS16, NAP1L1, TIFA, ZNF143, THOC2, DZIP1L, SLC39A6, MAP3K4, PTK2B, RNA5SP21, AC108134.2, AC211476.2, RNASEK, GLTP, KCNK6, NUP62, RC3H1, CSNK1G2, GDAP1, ITFG2-AS1, RWDD2B, TCF25,
SLC25A37, SELENOS, CNBD2, ENSG00000254854, ADGRG6, NUP54, DYRK4, KRT7, NTPCR, FEM1A, AC004825.2, TRAPPC3, ABCA7, TTC21B, STEAP3, ENSG00000215838, MBD6, PAXIP1, ZNF227, SORD, NCAPG2, ENSG00000282527, DDX23, SDF2L1, TTC19,
ZNF263, KIAA1958, SLC18B1, PTPRJ, ARMC1, LSG1, FLNB, USP28, ENSG00000256407, ENSG00000229947, RAD51AP1, TWF2, MAP3K3, ARHGAP4, CABLES1, TEP1, MRPS10, ENSG00000283635, STEAP2, POLR1C, C9orf78, SHROOM2, PRKRIP1, GOLGA4, THOC3,
C10orf143, ARHGEF2-AS2, KDSR-DT, ABRAXAS1, ENSG00000260148, PCTP, ARK2N, GTF2E2, KIF22, MAST2, KLHDC2, SIRT1, FAM220A, XXYLT1, SLC4A7, AC097532.2, SVBP, HDHD5, GADD45B, TYK2, GTPBP6, ENSG00000245059, ENSG00000259130, CFAP263, AL109614.1,
RNASEK-C17orf49, ISCA1, SLC5A4-AS1, ZNRF3, EZH2, MYO9A, APOL2, KCTD16, RIPK1, COMMD9, CAMKMT, SYS1-DBNDD2, SLC3A2, CDK8, ENSG00000258999, UBE2Z, CIMAP3, AC104564.2, SLC24A1, NPW, C5orf15, NOXO1, KPNA5, NUDT6, KLHL20,
SMU1, CLPX, ATL2, UCP2, NAA20, IDUA, MSH3, DPM2, MTFP1, TM9SF3, DLGAP1-AS6, SGMS2, AACS, TMED4, VPS13A, NOP58, MEA1, ARPC4-TTLL3, IFT52, AC010997.3, OSBPL6, PRDM4, COIL, STOM, MON2,
PANK2, ULBP2, PA2G4, AL160291.1, NACA, ENSG00000272410, ATP5MJ, AL133551.1, RAB13, ACSS2, NUS1, CLK3, CYB5D1, DHDH, NKRF, SF3B3, TM2D3, ENSG00000272146, YTHDF3, IDH3G, ENSG00000260213, GOT2, ENSG00000260729, CRK, PLK3,
MSH6, AC147067.1, MRPL2, TRMT6, ENSG00000273345, DYNC1LI1, DBN1, DDX19A, MATR3, CAP1P2, SFR1, NDUFA11, CAAP1, SLC26A11, EPHA10, KIF21A, SCP2, PCDH19, CUTC, DDX19B, SSNA1, NR2F6, HNRNPLL, WFS1, ZNF114,
TGFA, PIK3R2, PSCA, UBE2V1, PAFAH1B1, MRPL1, SEPTIN7P9, PARD6B, CDH13-AS2, H2BC7, ZCWPW1, HYOU1, AGK, MED28, POLN, TFDP1, DIP2A, ENSG00000261242, DDX59, TRAF4, RMRP, MIR4757, XPO1, STX18-AS1, PCK2,
RPS5, SCAMP1-AS1, ACAT2, ENSG00000105793, COQ5, DCAF8, NBPF12, MRNIP, TMTC4, CENPP, CDKN2A, GRINA, RHOF, ENSG00000263212, FUCA1, SEC23IP, TBC1D10B, PIMREG, DNPH1, RNF216, ENO3, AL592295.4, C22orf39, FAM133B, TMC7,
PSPC1, EPG5, PALS1, ATP5MF-PTCD1, TYW5, ZAR1L, ELFN2, ENSG00000257135, ATOX1, WASHC4, DENND5A, HECTD4, DDX39B, HSP90AB1, HNRNPH3, HARS2, CT62, RINT1, TOMM5, KCNAB2, PLP2, MROH8, OXA1L-DT, RP9, LENG9,
PPP1R7, PRKAG1, BAIAP2-DT, WFDC3, BAG2, TEX38, IPO9, TRIP4, AGO3, CHKB, SCARNA2, ENSG00000255872, STK25, ANXA6, HAUS6, SNX25, CALM1, EP400P1, MEPCE, ENSG00000262304, HLA-DMA, SSB, RMP24, FSCN2, CDCA4,
MOCOS, SLBP, LYN, ENGASE, TP53TG5, NEMP2, TMEM214, FBXL18, ENSG00000258633, ENSG00000265342, SLC38A4-AS1, NCK1-DT, SMURF2, TFG, CFAP20, SCYL1, ECHDC1, MRPS28, LRP6, PEAK1, COLGALT1, ENSG00000182912, YWHAZ, CCDC43, YWHAB,
SERPINB1, HTR7P1, ENSG00000253720, HDLBP, RRP7BP, ATP5F1A, CPB2-AS1, NTN1, UBAC2-AS1, DAPK3, NRBP1, SIK3, SKAP1, TTC12, ITPR1-DT, PIGA, MISFA, DARS1-AS1, MSL3, AC079949.1, B4GALT6, SLC7A7, FLVCR1, TADA2B, PASK,
INHBB, MTF2, RAB25, ENSG00000278922, ATF6B, COPS7B, ZNF468, AFF4-DT, AC012313.7, CPSF2, SMARCD1, CETN3-AS1, ENSG00000267265, YOD1, IFT140, SIAH1, MIR153-1, ZER1, NBPF26, WIZ, EXOC5, NECTIN1, H1-10, MTHFSD, EMC1,
SLC22A4, AC092119.3, ANAPC16, EXOSC5, MBTPS1, CLN8-AS1, DCK, ZCWPW2, MLXIP, GIT2, IKZF4, TXLNA, ENSG00000229666, THUMPD3-AS1, CCDC47, SNX18, SNAI3-AS1, AUH, HNRNPR, RANGAP1, PLPP3, ATP5MK, ENSG00000250222, CNOT1, GADD45GIP1,
ADGRV1, RNF157, UTP25, ENSG00000272195, HK2-DT, EHD1, MARS2, AUP1, NBPF3, MRPS6, TMEM69, SNRPB2, SUFU, UQCRC1, FAU, PSME3IP1, FBXO38, PDCD11, PSME3, ARL6IP5, ZNF358, PSMB3, VPS33B, RGMA, MTMR11,
DPH7, ARMC8, IQANK1, TMEM263-DT, LOC105370921, ENSG00000267598, EML1, ISOC1, ENSG00000170089, SPR, AC083880.1, POU2F1, DYNC2I1, PRICKLE3, MRPS30, SLC9A5, SYNM, NT5DC2, RPS11, C14orf132, MALT1, TTLL11, ENSG00000269307, IDE, ALKBH3,
TNFRSF21, KDM1B, CFAP20DC, ACTG1, RPUSD4, SELENON, SH3YL1, SCAMP1, CD2BP2, CCDC142, AP000350.5, ALDH9A1, PHF19, NCOA6, PTK6, NFE2L1, ANKMY2, AC087190.2, AC245014.3, KIF11, ELK1, HNRNPUL2, LTAP1, IDH2, ASH2L,
BTF3L4, HMGN4, AC144836.1, SUMO2, EFNB1, DRAM1, ASB16-AS1, NCOR2, NRARP, HCFC2, AKT2, CHD7, PGD, TTC4, DBR1, COMMD3, ENSG00000274259, SYS1, KAT6B, GPD2, GPR37, SHLD2, MIB1, DISP3, DGKQ,
CLDN7, SRRM1, RER1, SDCCAG8, MORN5, TTBK2, MAPK6, SMCHD1, NAPG, TSPAN14, ZFP36L2, SNRPD2, NUDT4, ASPH, CTDNEP1, OLMALINC, RPL26, AFG1L, CHEK1, TMCO1, FAM117B, ENSG00000276805, RGL2, BOLA3-DT, ANKRD54,
CEP97, SMC4, LIPT1, LRP4-AS1, ENSG00000196295, HNRNPD, PFKFB3, BLTP3A, ALKBH4, RNVU1-1, TIMM44, SRD5A1, CCNT2, ENSG00000235924, TCF7L2, RPS10, ZBTB10, INTS10, ABCA5, RABEP2, ARL6, CEP162, CAND1, HSPB1, PTCD1,
EIF2A, OGFOD1, TRNP1, SEC61G-DT, CRBN, MOB1A, HOXD3, OR51B5, MYB, NUSAP1, Metazoa_SRP, SPTY2D1, MTHFD1, AC012358.3, LINC02482, FBXL9P, RSPH4A, NTSR1, ENSG00000283208, SS18L1, ENSG00000259826, TPP2, ENSG00000257155, SMC3, DYNC2I2,
GNA13, LINGO1, NGDN, GOLGA8B, ENSG00000231160, TMEM39A, ENSG00000267905, ZNF641, NSRP1, RMND1, TXNL4A, PRKCD, GPBP1L1, RHPN1-AS1, C6orf141, SUCLA2-AS1, TAF5, ZSWIM1, PSTK, NAE1, ZMPSTE24, CREBZF, ZNF25-DT, YBX1, RBM48,
SLC9A2, ANKS3, WDR5B, KIAA0513, MIR200CHG, PURA, ANO8, DPH5-DT, ENSG00000268858, IQCH, TOMM6, IKZF5, MRPL27, GNPTG, TAB2, AP000769.2, ARFRP1, ENSG00000267740, DVL2, CWC15, AAMDC, CHRNA5, H2BC11, PTEN, ATP2A2,
EIF3I, EXOSC1, GMPS, ENSG00000277142, SHMT2, GRIPAP1, IFITM3, LRRC28, TNPO1, CAPN10, LINC02453, UTP11, HYPK, SLC71A1, ENSG00000272562, ENSG00000260493, BFAR, H2AZ1, WASHC2A, ABHD17C, POTEF, ENSG00000257718, SEC24A, C9orf72, YIPF3,
PPID, FYCO1, RNF220, ABCD1, ENSG00000233797, SUSD1, DNAJA2-DT, NDUFAF8, EIF2S1, ENSG00000227702, PCLAF, CZIB, DAP-DT, ANKRD37, ADCY9, ADAMTS17, LAMTOR1, FAAP20, MRPL10, FKBP5, LOC100996660, PPRC1, RUMY4, MAK16, SACK1B,
NSDHL, GALNS, STAM2, ZNF652-AS1, TREX1, EVPL, CCNDBP1, PTGR3, FBXO5, GRK4, RUSF1, UBB, ENSG00000261485, ATP13A2, NFRKB, EMILIN2, PPP1R21, LMNA, TRMT1, AC027031.2, PRKD3, GNB1L, AL357314.1, MIR933, ELMOD2,
FABP5, STXBP2, MCTS2, SECISBP2, PCNX4, ENSG00000223635, EXOG, TLK1, BORCS8, PPA1, AC126763.1, PNPLA3, CEMP1, TSFM, TOP1MT, TMOD3, DNAJC8, TXNDC15, DNAJC3-DT, SMYD2, CENPA, TSG101, GDF9, TTLL12, CACNA2D2,
ZNF354A, ALPK1, STT3B, FBXO3, AL034428.1, TMEM242, MRPS25, DUSP18, ENSG00000255507, NR1D2, DCUN1D1, SUCO, AC016405.2, ACOT7, ADA, LRRC37A5P, EXOSC4, BMAL1, RAB33B-AS1, STMP1, SLC6A8, AC002470.1, ARGLU1, USP49, TUBG2,
GPATCH2, NSUN4, RNU6ATAC, LOC100507053, CDK1, ASB13

Factor: TAF3 (TATA-box binding protein associated factor 3)
